MPO Gene-Phenotype Associations
Organism: Mus musculus (genes given as human orthologs)
Source: Harmonizome
observed phenotypes of transgenic mice collected from mouse phenotyping studies

## cocaine preference
predilection to ingest cocaine over other substances (Mammalian Phenotype Ontology, MP_0001988)
Genes: GRM2

## shiny fur
fur with a glossy or glistening appearance (Mammalian Phenotype Ontology, MP_0000411)
Genes: EDAR, FOXQ1, KRT31, TBC1D20, TMEM79, TYR

## thick hypodermis
increase in the width of the irregular layer of loose connective tissue containing fibroblasts, adipose cells, and macrophages, that is immediately deep to the skin and superficial to the deep fascia (Mammalian Phenotype Ontology, MP_0004127)
Genes: COL5A2, FBN1

## annular pancreas
A congenital anomaly in which the pancreas completely (or sometimes incompletely) encircles the second portion of duodenum and occasionally obstructs the more proximal duodenum. (Human Phenotype Ontology, HP_0001734)
Genes: GDF1, IHH, SHH

## larynx stenosis
Genes: HOXA3

## absent turbinates
absence of the small curved bones that extend horizontally along the lateral wall of the nasal passage (Mammalian Phenotype Ontology, MP_0004873)
Genes: GSC, SIX1, TCOF1

## excessive tearing
Genes: KCNA1, L1CAM, LTBP3, RAD23B, ROR2, SPNS2

## atretic vasculature
absence or absence of the lumen of vasculature (Mammalian Phenotype Ontology, MP_0000265)
Genes: DLL4, ENG, VEZF1

## paternal effect
expression of a phenotypic trait in a male animal's offspring that is dependent on the paternal genotype (Mammalian Phenotype Ontology, MP_0010723)
Genes: PLAGL1

## phimosis
Genes: NOTCH3

## hypercapnia
Abnormally elevated blood carbon dioxide (CO2) level. (Human Phenotype Ontology, HP_0012416)
Genes: EDN1, EDN2, EDNRB, RYR1

## biliary cirrhosis
liver damage to parenchymal cells due to obstruction of bile flow in the bile ducts (Mammalian Phenotype Ontology, MP_0003256)
Genes: ABCB4

## erythroderma
An inflammatory exfoliative dermatosis involving nearly all of the surface of the skin. Erythroderma develops suddenly. A patchy erythema may generalize and spread to affect most of the skin. Scaling may appear in 2-6 days and be accompanied by hot, red, dry skin, malaise, and fever. (Human Phenotype Ontology, HP_0001019)
Genes: CARD11, IKBKG, LORICRIN, RAG2, TRPV3

## biliary cyst
Genes: BICC1, CYS1, ONECUT1, PKD1, PKHD1

## clubfoot
OMIM mapping confirmed by DO. [SN]. (Human Disease Ontology, DOID_11836)
Genes: FKBP8, FRAS1, GRIP1, PITX1, SMOC1, TCIRG1

## hemimelia
Hemimelia is a limb malformation characterized by the absence or gross shortening of the lower portion of one or more of the limbs. The condition is designated according to which bone of the distal arm or leg is absent or defective and includes fibular, radial, tibial, or ulnar hemimelia (see these terms). Hemimelia ranges in severity. (Orphanet Rare Disease Ontology, Orphanet_2130)
Genes: GLI3, SHH, WNT7A, ZBTB16

## perivascular fibrosis
invasion of fibrous connective tissue into the perivascular tissue, often resulting from inflammation or injury (Mammalian Phenotype Ontology, MP_0011749)
Genes: SGCD

## retina coloboma
Genes: KDM2B, LRP6, RYBP, SMOC1

## bifurcated tongue
tongue is split into two halves at the anterior tip; this is normal in some animals such as reptiles (Mammalian Phenotype Ontology, MP_0009910)
Genes: PITX1, SOX9

## fused lips
Lack of separation of the upper and lower lips. (Human Phenotype Ontology, HP_0100788)
Genes: SFN

## eyelid edema
Edema in the region of the eyelids. (Human Phenotype Ontology, HP_0100540)
Genes: NEU1, NFKBIZ, RAD23B

## rhombomere fusion
the union of one or more rhombomeres into a single structure (Mammalian Phenotype Ontology, MP_0012817)
Genes: HOXA1

## elliptocytosis
hematologic disorder in which an abnormally large number of erythrocytes are elliptical rather than the typical biconcave, disc shape (Mammalian Phenotype Ontology, MP_0009547)
Genes: SPTA1

## narrow head
a shorter ear- to -ear distance resulting in the appearance of a thin face and a protruding nasal region (Mammalian Phenotype Ontology, MP_0003742)
Genes: GTF2I, GTF2IRD1, KIAA0586

## vaginal septum
a longitudinal or transverse congenital partition within the muscular canal extending from outside of the body to the cervix; usually caused by incomplete fusion of the Mullerian ducts in embryogenesis (Mammalian Phenotype Ontology, MP_0009708)
Genes: LRP2

## pericarditis
A pericardium disease that is characterized by an inflammation of the pericardium and has_symptom chest pain. (Human Disease Ontology, DOID_1787)
Genes: APEX1, TGFB1

## retina microaneurysm
focal dilation of arteriocapillary junctions in the retina (Mammalian Phenotype Ontology, MP_0010452)
Genes: CBS, TSPAN12

## camptodactyly
The distal interphalangeal joint and/or the proximal interphalangeal joint of the fingers or toes cannot be extended to 180 degrees by either active or passive extension. (Human Phenotype Ontology, HP_0012385)
Genes: AGRN, CYP51A1, HOXC8, PRG4

## enhanced learning
enhanced ability to aquire lasting change in behavior that is the result of experience (Mammalian Phenotype Ontology, MP_0012314)
Genes: CHRNB2, FYN, LPAR5, MAPT, UBR1

## sweet preference
subjects demonstrate predilection for sweet tasting substances over other offered substance (Mammalian Phenotype Ontology, MP_0011976)
Genes: GPR83, ITPR3, SLC6A1, UNC79

